Organism: Homo sapiens
Source: miEAA, GO Annotations indirect mature

microRNAs (6):
hsa-miR-30a-5p hsa-miR-30b-5p hsa-miR-30c-5p hsa-miR-30d-5p hsa-miR-30e-5p hsa-miR-330-5p

microRNA set: inositol hexakisphosphate 6-kinase activity (GO:0000831)
